microRNA set: negative regulation of immature T cell proliferation in thymus (GO:0033088)
Species: Homo sapiens
Database: miEAA, GO Annotations indirect mature

microRNAs (49):
- hsa-miR-106b-5p
- hsa-miR-5706
- hsa-miR-4724-5p
- hsa-miR-606
- hsa-miR-593-3p
- hsa-miR-106a-5p
- hsa-miR-326
- hsa-miR-4684-5p
- hsa-miR-513b-3p
- hsa-miR-548n
- hsa-miR-548az-5p
- hsa-miR-4764-5p
- hsa-miR-519d-3p
- hsa-miR-431-5p
- hsa-miR-3163
- hsa-miR-3675-3p
- hsa-miR-330-5p
- hsa-miR-5092
- hsa-miR-93-5p
- hsa-miR-4689
- hsa-miR-4433b-3p
- hsa-miR-335-3p
- hsa-miR-3150b-5p
- hsa-miR-4784
- hsa-miR-744-5p
- hsa-let-7i-5p
- hsa-miR-20b-5p
- hsa-miR-526b-3p
- hsa-miR-4782-5p
- hsa-miR-3150a-5p
- hsa-miR-6858-5p
- hsa-miR-5007-3p
- hsa-miR-3915
- hsa-miR-3191-5p
- hsa-miR-6764-3p
- hsa-miR-378j
- hsa-miR-216b-5p
- hsa-miR-3150b-3p
- hsa-miR-518c-5p
- hsa-miR-26b-5p
- hsa-miR-6824-3p
- hsa-miR-98-5p
- hsa-miR-548t-5p
- hsa-miR-17-5p
- hsa-miR-4711-3p
- hsa-miR-1224-5p
- hsa-miR-6839-5p
- hsa-miR-526b-5p
- hsa-miR-20a-5p
